# behavioral response to starvation (GO:0042595)

Organism: Homo sapiens
Source: miEAA, GO Annotations indirect mature

microRNAs (9):
hsa-miR-4768-5p, hsa-miR-6071, hsa-miR-136-5p, hsa-miR-767-3p, hsa-miR-6845-3p, hsa-miR-6873-3p, hsa-miR-6833-3p, hsa-miR-494-3p, hsa-miR-6828-3p
